tRNA (cytidine(34)-2'-O-ribose)-methyltransferase activity
Rattus norvegicus, Gene Ontology annotations

Catalysis of the reaction: cytidine(34) in tRNA + S-adenosyl-L-methionine = 2'-O-methylcytidine(34) in tRNA + H+ + S-adenosyl-L-homocysteine.

Identifier: GO:0141098
Synonyms: tRNA (cytidine 34-2'-O)-methyltransferase activity; tRNA (cytidine(34)-2'-O)-methyltransferase activity
Parent terms: is a tRNA (cytidine) methyltransferase activity
Aspect: molecular function
Evidence codes: IBA biological aspect of ancestor

Genes annotated directly (1):
- Ftsj1 (FtsJ RNA 2'-O-methyltransferase 1): enables, IBA
